nucleosome
Mus musculus, Gene Ontology annotations

A complex comprised of DNA wound around a multisubunit core and associated proteins, which forms the primary packing unit of DNA into higher order structures.

Identifier: GO:0000786
Parent terms: is a protein-DNA complex; part of chromatin
Child terms with annotated genes: CENP-A containing nucleosome (13)
Aspect: cellular component
Evidence codes: IBA biological aspect of ancestor; IDA direct assay; IEA electronic annotation; ISA sequence alignment; ISO sequence orthology; ISS sequence or structural similarity; NAS non-traceable author statement

Genes annotated directly (24):
- Dmap1 (DNA methyltransferase 1-associated protein 1): part of, NAS PMID:16634648; IEA; ISO
- Ruvbl2 (RuvB-like AAA ATPase 2): part of, NAS PMID:16634648; IEA; ISO
- Trrap (transformation/transcription domain-associated protein): part of, ISO
- Tcf3 (transcription factor 3): part of, IDA (part of precursor B cell) PMID:16428437
- Mphosph8 (M-phase phosphoprotein 8): part of, ISS; IEA; ISO
- Irf4 (interferon regulatory factor 4): part of, IDA PMID:16428437
- Znhit1 (zinc finger, HIT domain containing 1): part of, NAS PMID:16634648
- Actr6 (ARP6 actin-related protein 6): part of, NAS PMID:16634648
- Tnp2 (transition protein 2): part of, IDA PMID:28366643; IEA; IBA
- Actl6a (actin-like 6A): part of, NAS PMID:16634648; IEA; ISO
- H4c1 (H4 clustered histone 1): part of, IEA; ISS; ISO
- Glyr1 (glyoxylate reductase 1 homolog (Arabidopsis)): part of, ISS; ISO
- Tnp1 (transition protein 1): part of, IDA PMID:28366643; IEA; ISS; IBA; 1 more
- Slf1 (SMC5-SMC6 complex localization factor 1): part of, IDA PMID:15632077
- H2al2a (H2A histone family member L2A): part of, IDA PMID:17261847; IDA PMID:28366643; IEA; ISS; 2 more
- Vps72 (vacuolar protein sorting 72): part of, NAS PMID:16634648; IEA; ISO
- Tgm2 (transglutaminase 2, C polypeptide): is active in, ISO | part of, ISO
- Sphk2 (sphingosine kinase 2): part of, ISS; IEA; ISO
- Noc2l (NOC2 like nucleolar associated transcriptional repressor): part of, ISA PMID:16322561
- Ruvbl1 (RuvB-like AAA ATPase 1): part of, NAS PMID:16634648; IEA; ISO
- Yeats4 (YEATS domain containing 4): part of, NAS PMID:16634648; IEA; ISO
- Srcap (Snf2-related CREBBP activator protein): part of, NAS PMID:16634648
- H2bc1 (H2B clustered histone 1): part of, IDA PMID:17261847; IDA PMID:23884607; IDA PMID:28366643; IEA; 2 more
- H3f4 (H3.4 histone, cluster member): part of, IDA PMID:28099840; IEA; IBA; ISO

Genes annotated directly: part of, IEA; IBA (22):
H2ac10 H2ac12 H2ac20 H2ac21 H2aj H2al1a H2al1b H2al1j H2al1k H2al1o H2ap H2ax H2bc12 H2bc14 H2bc18 H2bc22 H2bc26 H2bc27 H2bc3 H2bc9 H3f3c Macroh2a2

Genes annotated directly: part of, IEA (18):
H1f6, H1f8, H1f1, H2bl1, H2al1n, H2ac1, H2al1e, H1f2, H2al1m, Hp1bp3, H1f5, Kat6a, Shprh, H1f0, Kat6b, H1f3, Prm1, H1f10

Genes annotated directly: part of, IEA; ISO (17):
- H1f4 (H1.4 linker histone, cluster member)
- Epc2 (enhancer of polycomb homolog 2)
- Actb (actin, beta)
- Mbtd1 (mbt domain containing 1)
- Morf4l2 (mortality factor 4 like 2)
- Brd8 (bromodomain containing 8)
- Cenpa (centromere protein A)
- Meaf6 (MYST/Esa1-associated factor 6)
- Ep400 (E1A binding protein p400)
- Morf4l1 (mortality factor 4 like 1)
- H1f9 (H1.9 linker histone)
- Kat5 (K(lysine) acetyltransferase 5)
- Kdm1b (lysine (K)-specific demethylase 1B)
- Epc1 (enhancer of polycomb homolog 1)
- Ing3 (inhibitor of growth family, member 3)
- H2bw2 (H2B.W histone 2)
- Mrgbp (MRG/MORF4L binding protein)

Genes annotated directly: part of, IEA; IBA; ISO (20):
- H2ab1 (H2A.B variant histone 1)
- H2ab2 (H2A.B variant histone 2)
- H2ab3 (H2A.B variant histone 3)
- H2ac11 (H2A clustered histone 11)
- H2ac13 (H2A clustered histone 13)
- H2ac15 (H2A clustered histone 15)
- H2ac22 (H2A clustered histone 22)
- H2ac23 (H2A clustered histone 23)
- H2ac24 (H2A clustered histone 24)
- H2ac25 (H2A clustered histone 25)
- H2ac4 (H2A clustered histone 4)
- H2ac6 (H2A clustered histone 6)
- H2ac7 (H2A clustered histone 7)
- H2ac8 (H2A clustered histone 8)
- H2az1 (H2A.Z variant histone 1)
- H2az2 (H2A.Z histone variant 2)
- H2bc21 (H2B clustered histone 21)
- H3c1 (H3 clustered histone 1)
- H3c13 (H3 clustered histone 13)
- Macroh2a1 (macroH2A.1 histone)
